Gene group: Golgi class i alpha-mannosidases (GMANI)
Species: Drosophila melanogaster
Database: FlyBase gene groups
Identifier: FBgg0000849
Parent terms: subgroup of Class i alpha-mannosidases (GH47)

Members (2):
- alpha-Man-Ia (alpha-Mannosidase class I a)
- alpha-Man-Ic (alpha-Mannosidase class I c)
